Transcription factor: GTF3A (general transcription factor IIIA)
Species: Homo sapiens
Database: ChEA3 tissue library, cervix
Content: genes co-expressed with the factor in samples of this tissue

Co-expressed genes (300):
TIMM23, F8A3, TMEM183A, UQCRC2, COX5A, APEX1, RP11-187C18.3, CDK4, PSMG1, UBE2Q1, COPZ1, ACAA2, TIMCC, PSMB4, MRPL45, HINT1, H3P6, CHCHD4, LTAP1, RNF5, PSMD4, PRPS1, ILF2, RAN, MTCH2,
PPIA, SMKR1, ATIC, HDDC2, RPL14, EEF1G, RPL7A, NABP2, GGCT, CHCHD3, EIF2AK1, PAICS, CCT3, VDAC2, ERAL1, RPS4X, KARS1, NDUFA8, ERGIC3, TRIAP1, PSMC5, HADH, RP11-572P18.1, TYMS, NAXE,
ANP32A, RPL5, FAM241B, MRPL58, C1QBP, HADHA, PDCD2L, CUTC, FECH, ASB13, RHOA, EIF3I, RHEB, PITHD1, RPL10A, RPS3, FBL, VDAC1, EEF1B2, PRDX6, PTTG1, PARP2, DCTPP1, MSL3B, STIP1,
PEX7, EIF3FP3, RPL9P8, SEC11A, COQ3, CNBP, EI24, SEPHS1, SF3A3, FGFBP3, THAP11, PET117, POLR2C, RPA1, FH, NME1, TSR2, AIFM1, PEX11B, CKS1B, RPL4, COA4, RPSAP19, FCF1P2, RMI2,
MRM2, PSMB6, CS, HIBADH, PPM1G, MRPS24, RPLP0, RTN3, PCBD1, PSMB5, UBL7, TOMM6, ATP5MC3, KDELR2, RRAGA, EIPR1, CDK5, BTF3, CSTF2, MRPL15, BOD1, GOT2, CCT8, PLA2G4A, JTB,
SURF2, HCCS, CENPS, SDHB, NDUFS3, IMMT, RAC1, MRPL37, UNG, NUDC, COPS6, RIDA, CCT7, EMC7, UBE2T, ODC1, MALSU1, CTC-575D19.1, ECHS1, AMACR, SLC25A5, MKRN2, PIERCE2, UQCRFS1, SNX12,
HTATSF1, RPS20, TOMM34, RP11-111K18.1, STRAP, TMEM106C, NSA2, DKC1, PSPHP1, TMEM203, PRDX5, PPP1R8, PXMP2, DLAT, PPA1, PRDX1, ATP5MC1, RPSA, PSMD5, SPR, CPSF3, RPS5, RP11-15J10.1, PRELID1, NPM1,
BANF1, PIGU, NIF3L1, C1orf115, ARV1, EIF3J, PARK7, CCT4, PSMB7, CLNS1A, COMMD7, MAGEA6, MRFAP1, RP11-61N20.3, TMEM14C, ETFA, MRPS27, MYO5BP2, HAUS6P3, RPL29, RPA2, RSL1D1, GMNN, PA2G4, VDAC3,
CIAPIN1, LHX2, PEX19, LSM2, TXNDC12, PDZD11, DDX1, GSPT1, RPL22, PSMA7, CCT2, ABCF2, MRPL9, PEBP1, ATP5F1B, SSRP1, COPS3, COPS7A, CHRAC1, NARS1, RPL39, OR2B6, GNPAT, OR1F1, SUCLG1,
ISOC1, FAM220A, MIS18A, BTF3L4P2, ZCRB1, RPS7, DCTN2, RPL11, PPME1, PPIL1, RTF1, RPL30, MRPL10, RNASEH2A, SNRPC, RAB5IF, PAIP1, MRPL11, RP5-1022E24.6, HTATIP2, RTRAF, AIMP2, CCNB2, SAE1, TCP1,
HOXC10, SNU13, PPP1CC, PSMC2, GSS, RP11-493L12.6, NDUFS2, PGBD1, AKR7A2, TRMT112, PTPMT1, UTP14A, GOLPH3, ATP5IF1, AHSA1, ATP23, RPL41, EIF4H, LSM12P1, PPP1R11, RP11-298I3.5, RP11-111H13.1, RPS24, RPS3A, NONO,
GINS2, KDELR3, PSME3, TMEM81, ZWINT, SUCLG2, SLC25A15, METAP2, MPC2, RPS15A, ERI3, RPL36A, ASF1B, NENF, CLYBL, CDC123, PIR, CNOT11, METTL13, STARD7, RNF113A, ADGRF5P1, TUBG1, EIF3D, RPL14P1
